Transcription factor: TEF (TEF transcription factor, PAR bZIP family member)
Species: Homo sapiens
Database: ChEA3 tissue library, innate immunity
Content: genes co-expressed with the factor in samples of this tissue

Co-expressed genes (300):
TPRG1L, NELFB, WIPI2, DNAJC5, KIAA2013, CORO1B, RABL6, ZNF768, GNAI2, ILRUN, RNPEPL1, ZDHHC7, PKN1, SH3BP5L, ABHD8, PLXNB2, PLA2G15, GAS2L1, IGSF22, TMEM250, UBAC1, WDR81, PLCB3, PTPA, PCP2,
CENPB, GIPC1, ZFYVE19, TMEM86A, SSH3, PGAP6, DEF8, FAM78A, RETREG2, KIAA0930, DBP, ARHGEF18, AP2A1, CTDNEP1, ZNF219, PWWP2B, PLXND1, LZTS2, DOK1, PI4K2A, ABHD17A, WBP1L, TADA3, TMEM203, GNB2,
SUMO3, RXRA, GDPD3, GRK2, FKBP8, PRSS36, PHF23, TLE5, RP3-336K20__B.2, SCAMP4, USP20, BRI3, RGL2, DEXI, TWF2, KIF1C, ASB13, RNF135, PLEKHO2, IER5L, LDB1, PNPLA6, PPFIBP2, PRXL2B, TPD52L2,
ZNF205, TTC7A, PINK1, CLCN7, SH3BP1, DAGLB, COG4, TBC1D9B, SLC8B1, UAP1L1, ESRRA, MARVELD1, MYO1C, NISCH, CEBPA, NCKAP5L, IFFO1, RPP25, CD81, CC2D1A, ATP6V0A1, FAT2, HSPB1, AP2A2, VPS26B,
RTL8B, SUFU, PICK1, LYL1, SFXN3, NATD1, ARRB2, PYY2, ADCK2, INPPL1, YPEL4, ENG, CAPN1, PTTG1IP, NLRX1, CERK, MGAT1, AVPI1, MAP7D1, ZNF837, INO80E, PDXK, ARMC7, PHETA1, TADA2B,
FAM234A, PBXIP1, PHLDA3, ABCC3, ITGB5, C8orf58, UBTD1, TRIM65, AP1B1, PTGES2, BAX, IGIP, NEU1, SLC7A8, KLHL22, USF2, CASKIN2, RNF166, ARRDC2, GGA1, WDR91, RNPEP, TMEM129, RAC1, ITPK1,
PLOD1, GRAMD4, SLC38A10, SLC5A10, DNM2, CHPF2, SNX33, SCAMP2, COLGALT1, GBA1, ANXA11, AGPAT2, F11R, PIP5K1C, HEYL, EMC10, PRKACA, CTDSP1, ARHGAP30, ORAI3, CFL1, EXOC3, ANKRD13D, TNFRSF11A, IPO13,
SORBS3, CD99L2, NUDT18, SSBP4, VEGFB, PPP1R37, TMEM127, CTSZ, AP2M1, ATP6AP1, KLF16, AP2S1, TPRN, ARAP1, ACADS, BTBD2, MGAT4B, RFNG, MAP3K11, ENKD1, STK11, TOR4A, TSKS, SIPA1, KLHDC8B,
SLC27A4, PPM1M, TACC3, HTT, STUB1, KCNAB2, RPSAP22, CEMP1, MINK1, CCDC85B, ARPC1B, MIR1199, PGP, AMFR, NUCB1, SLC27A1, GPX1, IL17RC, LASP1, TMEM184B, MYO1F, MAN1B1, HOMEZ, SNX1, CSRP1,
LRRC45, TRIP6, ZER1, TMEM94, PPP6R2, TRAPPC12, IRF3, SLC39A1, PC, CDIPT, APMAP, EHBP1L1, TRPM2, TRIM47, ATG9A, CLTA, CPOX, BRICD5, ABHD12, TOMM40L, TGFBR2, MBD3, CCDC61, PLD2, STK32C,
LYPLA2, CIROZ, ZBTB4, INKA2, EPS8L1, GRB2, TATDN2, OPRL1, FNDC10, ICMT, HAVCR2, TAOK2, DOK2, KLHDC3, ARPC4, LMNA, SLC16A3, AMDHD2, ALDH3A2, PAQR4, ACP5, CAPNS1, DCAF15, ZNF775, PITPNM1,
MCM3AP, LEMD2, HPS1, CLPTM1L, WDTC1, TMEM37, ZNF362, CUEDC1, SAC3D1, VPS18, ZNF629, ENTR1, ADAP2, C8orf82, TBC1D22A, REEP4, NAGPA, PFN1, RAB1B, TAB1, NAGLU, PPP1R21, SLC66A1, PLBD2, UNC13D
